Organism: Homo sapiens
Source: Enrichr library Rare Diseases AutoRIF ARCHS4 Predictions
Set type: genes associated with a disease
Resource: https://amp.pharm.mssm.edu/geneshot/

Genes (200):
CCDC71, CRTC2, AKT1, ARFGAP1, ANAPC2, HTT, ERF, CHD3, PHC2, CHERP, SEPTIN9, FAM53B, PLCG1, ZYX, DENND4B, NUMA1, SNRNP70, CLASRP, TFE3, UBTF, DVL3, TBC1D2B, MYO9B, PPP6R1, TTYH3,
SUPT6H, TMEM127, MGAT1, INPPL1, SRRM2, CPSF7, SEC61A1, PKN1, ARHGEF2, RAB35, PTPN23, ABCC1, SBF1, PLEKHM2, PPP1R12C, SLC38A10, PRR12, SF1, NCOR2, PRRC2B, XAB2, ATN1, PXN, RAPGEF1, PNPLA6,
U2AF2, RAVER1, WDR1, BCL9L, EML3, RAB5C, FBRS, NEURL4, ZC3H7B, KMT2B, CLPTM1, CABIN1, HIRA, SDF4, KHNYN, PCNX3, SZRD1, HNRNPL, CIC, RARA, SLC39A7, MED25, KDM5C, SMG5, RUSF1,
PPP1R9B, SEC16A, NUCB1, HUWE1, CMTR1, ANXA6, ARAP1, FURIN, BAZ2A, MEF2D, CSNK1G2, KHSRP, ARHGEF1, OGFR, NBEAL2, MED15, PHRF1, WDTC1, MGRN1, DCAF15, KDM2A, SELENON, ADAR, ANKRD52, PRKACA,
DHX38, TLN1, INF2, GAK, SKI, APH1A, LMF2, HDAC7, TNRC18, NFE2L1, EHBP1L1, GRK2, TYK2, CTDSP2, CHPF2, KLF13, CLCN7, WDR81, SLC4A2, NPLOC4, CTDSP1, ZNF592, GATAD2A, ISY1-RAB43, SUN2,
PACSIN2, PACS1, ZDHHC5, GNAI2, MAPKAPK2, ZNF865, PLXNB2, LASP1, RAI1, SIN3B, SYMPK, TAOK2, SBNO2, GCN1, LENG8, LDB1, NDST1, GNB2, SART1, NOP9, STAT6, TRRAP, TRAPPC10, USP19, ACIN1,
LRP10, ATXN7L3, TMEM63B, PRKCSH, LRCH4, UBR4, ABL1, POLR2A, SH3BP5L, SLC12A4, DNM2, ZNF316, MYH9, MPRIP, MINK1, ATXN2L, MLLT6, BAG6, UPF1, CCAR2, USF2, HNRNPUL1, ARHGEF18, ARHGEF11, ZMIZ2,
REXO1, PBX2, TMEM259, ZSWIM8, CNOT3, HCFC1, PRPF8, PPP6R2, GANAB, POM121, IGF2R, INTS1, PRRC2A, ATG2A, FLII, SRCAP, MOGS, SCAF1, PKD1P1, RP11-958N24.1, CARM1, DIDO1, ASXL1, STRN4, EIF4G1

Gene set: Desmoplastic small round cell tumor
